Organism: Saccharomyces cerevisiae S288C
Source: Alliance of Genome Resources disease annotations
Evidence codes: IEA electronic annotation

Associated genes (1):
- RET1 (DNA-directed RNA polymerase III core subunit RET1): implicated via orthology, IEA based on POLR3B (Hsa)

Disease: hypomyelinating leukodystrophy 8
A hypomyelinating leukodystrophy characterized by autosomal recessive inheritance of early childhood onset of cerebellar ataxia, mild intellectual disabilities associated with diffuse hypomyelination and variable development of oligodontia and/or hypogonadotropic hypogonadism that has material basis in compound heterozygous mutation in the POLR3B gene on chromosome 12q23.
Identifier: DOID:0060797
Synonyms: 4H leukodystrophy 2; cerebellar hypoplasia with endosteal sclerosis; endosteal sclerosis-cerebellar hypoplasia syndrome; HLD8; hypomyelinating leukodystrophy 8 with or without oligodontia and-or hypogonadotropic hypogonadism
Parent terms: is a autosomal recessive disease; is a cerebellar ataxia; is a hypomyelinating leukodystrophy; is a osteosclerosis; is a Neurodevelopmental Disorders
